GRTP1-AS1
Homo sapiens, Enrichr library lncHUB lncRNA Co-Expression

Set type: genes whose expression correlates most with the named gene across public RNA-seq samples
Resource: https://amp.pharm.mssm.edu/lnchub/

Genes (100):
- A1CF (APOBEC1 complementation factor)
- ACSS2 (acyl-CoA synthetase short chain family member 2)
- ALAS1 (5'-aminolevulinate synthase 1)
- ANKS4B (ankyrin repeat and sterile alpha motif domain containing 4B)
- AQP11 (aquaporin 11)
- AS3MT (arsenite methyltransferase)
- ASAH2B (N-acylsphingosine amidohydrolase 2B)
- ASL (argininosuccinate lyase)
- BDH1 (3-hydroxybutyrate dehydrogenase 1)
- BORCS7-ASMT (BORCS7-ASMT readthrough (NMD candidate))
- CCL15 (C-C motif chemokine ligand 15)
- CDH17 (cadherin 17)
- CDK8 (cyclin dependent kinase 8)
- CDX1 (caudal type homeobox 1)
- CDX2 (caudal type homeobox 2)
- CES2 (carboxylesterase 2)
- CLCN2 (chloride voltage-gated channel 2)
- CLUH (CLUH binding protein of NUMT mRNA)
- CMTM8 (CKLF like MARVEL transmembrane domain containing 8)
- COX19 (cytochrome c oxidase assembly factor COX19)
- CPT2 (carnitine palmitoyltransferase 2)
- CUL4A (cullin 4A)
- CYB5B (cytochrome b5 type B)
- DCUN1D2 (defective in cullin neddylation 1 domain containing 2)
- DECR2 (2,4-dienoyl-CoA reductase 2)
- DGAT1 (diacylglycerol O-acyltransferase 1)
- DNAJA3 (DnaJ heat shock protein family (Hsp40) member A3)
- DOLPP1 (dolichyldiphosphatase 1)
- EBP (EBP cholestenol delta-isomerase)
- EFNA2 (ephrin A2)
- EPS8L3 (EPS8 signaling adaptor L3)
- ERICH6B (glutamate rich 6B)
- F7 (coagulation factor VII)
- FDX1 (ferredoxin 1)
- FDXR (ferredoxin reductase)
- FGFR4 (fibroblast growth factor receptor 4)
- FOXA3 (forkhead box A3)
- FUT5 (fucosyltransferase 5)
- GJB1 (gap junction protein beta 1)
- GLYCTK (glycerate kinase)
- GOT2 (glutamic-oxaloacetic transaminase 2)
- GPR35 (G protein-coupled receptor 35)
- GRPEL1 (GrpE like 1, mitochondrial)
- GRTP1 (growth hormone regulated TBC protein 1)
- HDHD3 (haloacid dehalogenase like hydrolase domain containing 3)
- HNF1A (HNF1 homeobox A)
- HNF4A (hepatocyte nuclear factor 4 alpha)
- HSPE1 (heat shock protein family E (Hsp10) member 1)
- HSPE1-MOB4 (HSPE1-MOB4 readthrough)
- IL22RA1 (interleukin 22 receptor subunit alpha 1)
- LAMP1 (lysosome associated membrane protein 1)
- LLGL2 (LLGL scribble cell polarity complex component 2)
- MAIP1 (matrix AAA peptidase interacting protein 1)
- MCRIP2 (MAPK regulated corepressor interacting protein 2)
- MGAT4B (alpha-1,3-mannosyl-glycoprotein 4-beta-N-acetylglucosaminyltransferase B)
- MGST2 (microsomal glutathione S-transferase 2)
- MISP (mitotic spindle positioning)
- MLXIPL (MLX interacting protein like)
- MOGAT3 (monoacylglycerol O-acyltransferase 3)
- MPST (mercaptopyruvate sulfurtransferase)
- MSMO1 (methylsterol monooxygenase 1)
- NCLN (nicalin)
- NFS1 (NFS1 cysteine desulfurase)
- NR0B2 (nuclear receptor subfamily 0 group B member 2)
- NR1I2 (nuclear receptor subfamily 1 group I member 2)
- NSDHL (NAD(P) dependent 3-beta-hydroxysteroid dehydrogenase NSDHL)
- OPLAH (5-oxoprolinase, ATP-hydrolysing)
- PCID2 (PCI domain containing 2)
- PCK2 (phosphoenolpyruvate carboxykinase 2, mitochondrial)
- PHETA1 (PH domain containing endocytic trafficking adaptor 1)
- POR (cytochrome p450 oxidoreductase)
- PRAP1 (proline rich acidic protein 1)
- PTPRH (protein tyrosine phosphatase receptor type H)
- PXMP2 (peroxisomal membrane protein 2)
- REEP6 (receptor accessory protein 6)
- RGN (regucalcin)
- SEMA4G (semaphorin 4G)
- SERPINA5 (serpin family A member 5)
- SIGMAR1 (sigma receptor chaperone 1)
- SLC25A10 (solute carrier family 25 member 10)
- SLC26A6 (solute carrier family 26 member 6)
- SLC2A8 (solute carrier family 2 member 8)
- SLC35D1 (solute carrier family 35 member D1)
- SLC35D2 (solute carrier family 35 member D2)
- SLC39A5 (solute carrier family 39 member 5)
- SLC67A1 (solute carrier family 67 member 1)
- SLC9D1 (solute carrier family 9 member D1)
- SPR (sepiapterin reductase)
- SULT2A1 (sulfotransferase family 2A member 1)
- TFDP1 (transcription factor Dp-1)
- TMEM150B (transmembrane protein 150B)
- TMEM45B (transmembrane protein 45B)
- TMEM52 (transmembrane protein 52)
- TPRN (taperin)
- TRIM15 (tripartite motif containing 15)
- TST (thiosulfate sulfurtransferase)
- TTC38 (tetratricopeptide repeat domain 38)
- TUBGCP3 (tubulin gamma complex component 3)
- VIL1 (villin 1)
- ZNF511-PRAP1 (ZNF511-PRAP1 readthrough)
